Organism: Mus musculus
Source: Mouse Genome Informatics, Mammalian Phenotype annotations of single-gene genotypes

Genes whose perturbation gives this phenotype (6):
- Ryr2 (ryanodine receptor 2, cardiac): Ryr2<tm1Slh>/Ryr2<+> PMID:16873551
- Emd (emerin): Emd<tm1.1Stw>/Y PMID:25274778
- Pdlim3 (PDZ and LIM domain 3): Pdlim3<tm1Krc>/Pdlim3<tm1Krc> PMID:11329061
- Gja1 (gap junction protein, alpha 1): Gja1<M1Jrt>/Gja1<+> PMID:16155213
- Nkx2-5 (NK2 homeobox 5): Nkx2-5<tm2.1Mwc>/Nkx2-5<+> PMID:28352650; Nkx2-5<tm3.1Mwc>/Nkx2-5<+> PMID:28352650
- Egfr (epidermal growth factor receptor): Egfr<wa2>/Egfr<wa2> PMID:25997932

Phenotype: decreased heart right ventricle muscle contractility
reduced ability of the heart right ventricle muscle to shorten or to develop increased tension, often measured by ventricular ejection fraction volume
Identifier: MP:0031634
Synonyms: decreased right ventricle muscle contractility; decreased right ventricular muscle contractility; impaired right ventricle muscle contractility; reduced right ventricle muscle contractility
Parent terms: is a decreased heart ventricle muscle contractility
